# GO0086012 membrane depolarization involved in regulation of cardiac muscle cell action potential

Organism: Homo sapiens
Source: miEAA, miRWalk GO mature

microRNAs (4):
- hsa-miR-122-5p
- hsa-miR-210-3p
- hsa-miR-296-3p
- hsa-miR-335-5p
